BCOR (BCL6 corepressor)
Homo sapiens, TransmiR v3, ChIP-seq

Level 1: binding at a predicted promoter (361):
hsa-let-7a-2, hsa-let-7a-3, hsa-let-7b, hsa-let-7f-2, hsa-mir-1-1, hsa-mir-1-2, hsa-mir-100, hsa-mir-10392, hsa-mir-10393, hsa-mir-10394, hsa-mir-10395, hsa-mir-10396a, hsa-mir-10396b, hsa-mir-10397, hsa-mir-10398, hsa-mir-10399, hsa-mir-10400, hsa-mir-10401, hsa-mir-10522, hsa-mir-10523, hsa-mir-10525, hsa-mir-10526, hsa-mir-106a, hsa-mir-10a, hsa-mir-11181,
hsa-mir-11401, hsa-mir-1179, hsa-mir-1184-1, hsa-mir-1184-2, hsa-mir-1184-3, hsa-mir-1185-1, hsa-mir-1185-2, hsa-mir-1193, hsa-mir-1197, hsa-mir-1199, hsa-mir-1205, hsa-mir-1206, hsa-mir-1207, hsa-mir-12114, hsa-mir-12115, hsa-mir-12116, hsa-mir-12118, hsa-mir-12119, hsa-mir-12120, hsa-mir-12121, hsa-mir-12122, hsa-mir-12124, hsa-mir-12125, hsa-mir-12127, hsa-mir-12128,
hsa-mir-12129, hsa-mir-12130, hsa-mir-12132, hsa-mir-12133, hsa-mir-12135, hsa-mir-12136, hsa-mir-1225, hsa-mir-1234, hsa-mir-124-2, hsa-mir-1247, hsa-mir-1268a, hsa-mir-1279, hsa-mir-128-2, hsa-mir-1282, hsa-mir-1285-2, hsa-mir-1288, hsa-mir-129-2, hsa-mir-1302-10, hsa-mir-1302-2, hsa-mir-1302-3, hsa-mir-1302-9, hsa-mir-133a-1, hsa-mir-133a-2, hsa-mir-137, hsa-mir-144,
hsa-mir-1468, hsa-mir-146b, hsa-mir-1470, hsa-mir-1471, hsa-mir-1538, hsa-mir-181a-2, hsa-mir-181b-2, hsa-mir-181c, hsa-mir-181d, hsa-mir-1843, hsa-mir-18b, hsa-mir-195, hsa-mir-197, hsa-mir-1976, hsa-mir-19b-2, hsa-mir-200a, hsa-mir-200b, hsa-mir-202, hsa-mir-203b, hsa-mir-204, hsa-mir-2052, hsa-mir-20b, hsa-mir-2114, hsa-mir-219a-1, hsa-mir-219b,
hsa-mir-2681, hsa-mir-2682, hsa-mir-299, hsa-mir-3085, hsa-mir-3124, hsa-mir-3134, hsa-mir-3143, hsa-mir-3145, hsa-mir-3150b, hsa-mir-3159, hsa-mir-3166, hsa-mir-3167, hsa-mir-3180-1, hsa-mir-3180-2, hsa-mir-3180-3, hsa-mir-3180-4, hsa-mir-3180-5, hsa-mir-3182, hsa-mir-3184, hsa-mir-3185, hsa-mir-3187, hsa-mir-3188, hsa-mir-3190, hsa-mir-3195, hsa-mir-3199-1,
hsa-mir-3202-2, hsa-mir-320b-1, hsa-mir-323a, hsa-mir-329-1, hsa-mir-329-2, hsa-mir-338, hsa-mir-342, hsa-mir-34a, hsa-mir-3529, hsa-mir-3619, hsa-mir-3622a, hsa-mir-363, hsa-mir-3648-1, hsa-mir-3648-2, hsa-mir-3649, hsa-mir-3650, hsa-mir-3661, hsa-mir-3663, hsa-mir-3664, hsa-mir-3665, hsa-mir-3666, hsa-mir-3674, hsa-mir-3678, hsa-mir-3686, hsa-mir-3714,
hsa-mir-371a, hsa-mir-372, hsa-mir-373, hsa-mir-378i, hsa-mir-379, hsa-mir-380, hsa-mir-381, hsa-mir-383, hsa-mir-3908, hsa-mir-3913-1, hsa-mir-3913-2, hsa-mir-3915, hsa-mir-3919, hsa-mir-3921, hsa-mir-3927, hsa-mir-3928, hsa-mir-411, hsa-mir-4252, hsa-mir-4256, hsa-mir-4258, hsa-mir-429, hsa-mir-4297, hsa-mir-4304, hsa-mir-4319, hsa-mir-4322,
hsa-mir-4325, hsa-mir-4420, hsa-mir-4425, hsa-mir-4429, hsa-mir-4442, hsa-mir-4464, hsa-mir-4466, hsa-mir-4471, hsa-mir-4472-2, hsa-mir-4477a, hsa-mir-4477b, hsa-mir-4484, hsa-mir-4486, hsa-mir-4487, hsa-mir-4488, hsa-mir-4492, hsa-mir-4496, hsa-mir-4497, hsa-mir-4501, hsa-mir-4505, hsa-mir-4506, hsa-mir-4507, hsa-mir-4508, hsa-mir-4514, hsa-mir-4516,
hsa-mir-451a, hsa-mir-4520-2, hsa-mir-4530, hsa-mir-4531, hsa-mir-4536-1, hsa-mir-4536-2, hsa-mir-4537, hsa-mir-4538, hsa-mir-4539, hsa-mir-4638, hsa-mir-4656, hsa-mir-4660, hsa-mir-4661, hsa-mir-4666b, hsa-mir-4674, hsa-mir-4678, hsa-mir-4683, hsa-mir-4692, hsa-mir-4697, hsa-mir-4705, hsa-mir-4708, hsa-mir-4710, hsa-mir-4712, hsa-mir-4716, hsa-mir-4732,
hsa-mir-4734, hsa-mir-4736, hsa-mir-4737, hsa-mir-4740, hsa-mir-4746, hsa-mir-4750, hsa-mir-4754, hsa-mir-4756, hsa-mir-4757, hsa-mir-4759, hsa-mir-4760, hsa-mir-4763, hsa-mir-4767, hsa-mir-4783, hsa-mir-4794, hsa-mir-4801, hsa-mir-483, hsa-mir-487b, hsa-mir-490, hsa-mir-492, hsa-mir-494, hsa-mir-495, hsa-mir-497, hsa-mir-5002, hsa-mir-5011,
hsa-mir-5087, hsa-mir-5093, hsa-mir-5186, hsa-mir-5188, hsa-mir-5196, hsa-mir-5197, hsa-mir-539, hsa-mir-543, hsa-mir-544a, hsa-mir-548ak, hsa-mir-548f-1, hsa-mir-548f-2, hsa-mir-548f-3, hsa-mir-548f-5, hsa-mir-548h-2, hsa-mir-548o, hsa-mir-548v, hsa-mir-5580, hsa-mir-563, hsa-mir-568, hsa-mir-5680, hsa-mir-5684, hsa-mir-5692c-2, hsa-mir-5693, hsa-mir-5696,
hsa-mir-5698, hsa-mir-5700, hsa-mir-5703, hsa-mir-5704, hsa-mir-5705, hsa-mir-5707, hsa-mir-5708, hsa-mir-587, hsa-mir-596, hsa-mir-598, hsa-mir-604, hsa-mir-606, hsa-mir-6068, hsa-mir-6073, hsa-mir-6076, hsa-mir-6077, hsa-mir-6080, hsa-mir-6083, hsa-mir-6089-1, hsa-mir-6090, hsa-mir-6129, hsa-mir-6131, hsa-mir-639, hsa-mir-642a, hsa-mir-642b,
hsa-mir-651, hsa-mir-6511a-2, hsa-mir-6529, hsa-mir-655, hsa-mir-657, hsa-mir-661, hsa-mir-663a, hsa-mir-670, hsa-mir-6715b, hsa-mir-6716, hsa-mir-6720, hsa-mir-6724-1, hsa-mir-6724-2, hsa-mir-6724-3, hsa-mir-6724-4, hsa-mir-675, hsa-mir-6760, hsa-mir-6770-2, hsa-mir-6788, hsa-mir-6798, hsa-mir-6823, hsa-mir-6859-2, hsa-mir-6872, hsa-mir-7-2, hsa-mir-7-3,
hsa-mir-7112, hsa-mir-7155, hsa-mir-718, hsa-mir-758, hsa-mir-769, hsa-mir-7845, hsa-mir-7846, hsa-mir-7848, hsa-mir-7852, hsa-mir-7853, hsa-mir-7973-2, hsa-mir-8058, hsa-mir-8059, hsa-mir-8065, hsa-mir-8069-1, hsa-mir-8069-2, hsa-mir-8076, hsa-mir-8078, hsa-mir-8089, hsa-mir-889, hsa-mir-9-1, hsa-mir-9-2, hsa-mir-9-3, hsa-mir-92a-2, hsa-mir-935,
hsa-mir-938, hsa-mir-9718, hsa-mir-98, hsa-mir-9851, hsa-mir-9898, hsa-mir-9899, hsa-mir-9902-1, hsa-mir-9902-2, hsa-mir-9903, hsa-mir-9983, hsa-mir-9986

Level 2: binding at a promoter supported by high-throughput data (982):
hsa-mir-3170, hsa-mir-659, hsa-mir-6755, hsa-mir-6782, hsa-mir-4315-1, hsa-mir-3163, hsa-mir-3160-1, hsa-mir-5089, hsa-mir-4765, hsa-mir-548ar, hsa-mir-191, hsa-mir-6779, hsa-mir-548ao, hsa-mir-887, hsa-mir-595, hsa-mir-6513, hsa-mir-3652, hsa-mir-647, hsa-mir-4733, hsa-mir-548as, hsa-mir-4728, hsa-mir-8057, hsa-mir-532, hsa-mir-320e, hsa-mir-3657,
hsa-mir-6850, hsa-mir-7108, hsa-mir-340, hsa-mir-7-1, hsa-mir-4540, hsa-mir-3127, hsa-mir-6772, hsa-mir-5190, hsa-mir-4715, hsa-mir-153-2, hsa-mir-6742, hsa-mir-6771, hsa-mir-6891, hsa-mir-619, hsa-mir-5691, hsa-mir-3929, hsa-mir-943, hsa-mir-4312, hsa-mir-640, hsa-mir-2276, hsa-mir-4804, hsa-mir-6876, hsa-mir-330, hsa-mir-7706, hsa-mir-6812,
hsa-mir-378j, hsa-mir-4500, hsa-mir-548au, hsa-mir-579, hsa-mir-4480, hsa-mir-8063, hsa-mir-130a, hsa-mir-198, hsa-mir-3200, hsa-mir-1224, hsa-mir-612, hsa-mir-641, hsa-mir-1305, hsa-mir-6857, hsa-mir-6796, hsa-mir-16-2, hsa-mir-6805, hsa-mir-6785, hsa-mir-4671, hsa-mir-3140, hsa-mir-3152, hsa-mir-3130-2, hsa-mir-25, hsa-mir-4748, hsa-mir-378g,
hsa-mir-4714, hsa-mir-3142, hsa-mir-6759, hsa-mir-3614, hsa-mir-450b, hsa-mir-643, hsa-mir-648, hsa-mir-140, hsa-mir-6824, hsa-mir-941-2, hsa-mir-4742, hsa-mir-621, hsa-mir-6801, hsa-mir-7114, hsa-mir-4422, hsa-mir-1284, hsa-mir-8066, hsa-mir-4657, hsa-mir-7113, hsa-mir-3613, hsa-mir-4444-1, hsa-mir-449c, hsa-mir-7855, hsa-mir-3912, hsa-mir-1910,
hsa-mir-1307, hsa-mir-6869, hsa-mir-574, hsa-mir-548ax, hsa-mir-940, hsa-mir-3939, hsa-mir-933, hsa-mir-4669, hsa-mir-1253, hsa-mir-3154, hsa-mir-3926-1, hsa-mir-4680, hsa-mir-1250, hsa-mir-196a-1, hsa-mir-132, hsa-mir-548p, hsa-mir-3194, hsa-mir-4709, hsa-mir-582, hsa-mir-1539, hsa-mir-93, hsa-mir-4320, hsa-mir-424, hsa-mir-614, hsa-mir-4447,
hsa-mir-4326, hsa-mir-5688, hsa-mir-548av, hsa-let-7f-1, hsa-let-7g, hsa-mir-6836, hsa-mir-5586, hsa-mir-6766, hsa-mir-4635, hsa-mir-3682, hsa-mir-1915, hsa-mir-6881, hsa-mir-1272, hsa-mir-6813, hsa-mir-636, hsa-mir-1268b, hsa-mir-5582, hsa-mir-567, hsa-mir-5588, hsa-mir-1273f, hsa-mir-6807, hsa-mir-6765, hsa-mir-4474, hsa-mir-6787, hsa-mir-6865,
hsa-mir-1293, hsa-mir-24-2, hsa-mir-4721, hsa-mir-32, hsa-mir-4762, hsa-mir-3671, hsa-mir-5096, hsa-mir-6502, hsa-mir-548u, hsa-mir-6800, hsa-mir-4658, hsa-mir-142, hsa-mir-6719, hsa-mir-4637, hsa-mir-6825, hsa-mir-105-2, hsa-mir-586, hsa-mir-4688, hsa-mir-3193, hsa-mir-1244-1, hsa-mir-3120, hsa-mir-26b, hsa-mir-6730, hsa-mir-6768, hsa-mir-3176,
hsa-mir-365a, hsa-mir-6165, hsa-mir-7844, hsa-mir-6856, hsa-mir-6818, hsa-mir-6830, hsa-mir-601, hsa-mir-5682, hsa-mir-3938, hsa-mir-548aa-2, hsa-mir-6081, hsa-mir-4329, hsa-mir-6745, hsa-mir-1228, hsa-mir-365b, hsa-mir-3162, hsa-mir-576, hsa-mir-6845, hsa-mir-876, hsa-mir-588, hsa-mir-3115, hsa-mir-6858, hsa-mir-4724, hsa-mir-19b-1, hsa-mir-7974,
hsa-mir-18a, hsa-mir-4259, hsa-mir-1277, hsa-mir-548c, hsa-mir-6895, hsa-mir-3653, hsa-mir-1180, hsa-mir-4676, hsa-mir-125a, hsa-mir-3605, hsa-mir-6133, hsa-mir-8086, hsa-mir-6770-1, hsa-mir-30e, hsa-mir-6125, hsa-mir-3677, hsa-mir-1200, hsa-mir-8055, hsa-mir-6791, hsa-mir-600, hsa-mir-1302-4, hsa-mir-1267, hsa-mir-185, hsa-mir-6811, hsa-mir-6717,
hsa-mir-7156, hsa-mir-5092, hsa-mir-550a-1, hsa-mir-3611, hsa-mir-4522, hsa-mir-2909, hsa-mir-3618, hsa-mir-1291, hsa-mir-3679, hsa-mir-301b, hsa-mir-6774, hsa-mir-200c, hsa-mir-4685, hsa-mir-548n, hsa-mir-153-1, hsa-mir-7161, hsa-mir-6837, hsa-mir-6855, hsa-mir-449b, hsa-mir-4427, hsa-mir-6737, hsa-mir-4511, hsa-mir-6884, hsa-mir-555, hsa-mir-3680-2,
hsa-mir-7111, hsa-mir-15a, hsa-mir-6726, hsa-mir-1249, hsa-mir-658, hsa-mir-765, hsa-mir-4315-2, hsa-mir-4781, hsa-mir-452, hsa-mir-4476, hsa-mir-6780a, hsa-mir-30a, hsa-mir-125b-2, hsa-mir-5697, hsa-mir-19a, hsa-mir-3146, hsa-mir-6506, hsa-mir-1294, hsa-mir-4681, hsa-mir-3128, hsa-mir-4655, hsa-mir-6817, hsa-mir-4766, hsa-mir-4458, hsa-mir-1469,
hsa-mir-3189, hsa-mir-4743, hsa-mir-4695, hsa-mir-3917, hsa-mir-6861, hsa-mir-5572, hsa-mir-3197, hsa-mir-3655, hsa-mir-554, hsa-mir-3126, hsa-mir-569, hsa-mir-4438, hsa-mir-4632, hsa-mir-5584, hsa-mir-6753, hsa-mir-450a-1, hsa-mir-10b, hsa-mir-24-1, hsa-mir-3064, hsa-mir-664a, hsa-mir-4720, hsa-mir-17, hsa-mir-3157, hsa-mir-561, hsa-mir-23b,
hsa-mir-7157, hsa-mir-548y, hsa-mir-6746, hsa-mir-3910-2, hsa-mir-7705, hsa-mir-6846, hsa-mir-618, hsa-mir-5191, hsa-mir-6890, hsa-mir-4504, hsa-mir-488, hsa-mir-1302-5, hsa-mir-4451, hsa-mir-8073, hsa-mir-6784, hsa-mir-676, hsa-mir-6816, hsa-mir-7110, hsa-mir-4725, hsa-mir-6868, hsa-mir-671, hsa-mir-939, hsa-mir-6810, hsa-mir-7704, hsa-mir-4668,
hsa-mir-6761, hsa-mir-548h-3, hsa-mir-7152, hsa-mir-548t, hsa-mir-6748, hsa-mir-616, hsa-mir-6852, hsa-mir-548a-3, hsa-mir-183, hsa-mir-590, hsa-mir-877, hsa-mir-6751, hsa-mir-613, hsa-mir-5094, hsa-mir-4317, hsa-mir-6509, hsa-mir-4684, hsa-mir-3151, hsa-mir-4749, hsa-let-7c, hsa-mir-4523, hsa-mir-6793, hsa-mir-103a-2, hsa-mir-550a-3, hsa-mir-4789,
hsa-mir-151a, hsa-mir-663b, hsa-mir-1231, hsa-mir-4787, hsa-mir-8075, hsa-mir-124-3, hsa-mir-1287, hsa-mir-3960, hsa-mir-454, hsa-mir-5690, hsa-mir-5194, hsa-mir-149, hsa-mir-6849, hsa-mir-6735, hsa-mir-135b, hsa-mir-6749, hsa-mir-499a, hsa-mir-5095, hsa-mir-7847, hsa-mir-4519, hsa-mir-6870, hsa-mir-4999, hsa-mir-620, hsa-mir-6780b, hsa-mir-1286,
hsa-mir-1183, hsa-mir-146a, hsa-mir-2116, hsa-mir-644a, hsa-mir-3936, hsa-mir-3199-2, hsa-mir-2861, hsa-mir-449a, hsa-mir-455, hsa-mir-3133, hsa-mir-611, hsa-mir-3119-2, hsa-mir-4459, hsa-mir-6804, hsa-mir-224, hsa-mir-4745, hsa-mir-378d-2, hsa-mir-6741, hsa-mir-664b, hsa-mir-3609, hsa-mir-423, hsa-mir-1251, hsa-mir-1912, hsa-mir-548ac, hsa-mir-592,
hsa-mir-589, hsa-mir-6792, hsa-mir-6515, hsa-mir-548at, hsa-mir-6841, hsa-mir-326, hsa-mir-764, hsa-mir-500b, hsa-mir-505, hsa-mir-4691, hsa-mir-542, hsa-mir-7641-2, hsa-mir-6075, hsa-mir-421, hsa-mir-105-1, hsa-mir-27b, hsa-mir-4434, hsa-mir-489, hsa-mir-6885, hsa-mir-30c-1, hsa-mir-6781, hsa-mir-187, hsa-mir-92a-1, hsa-mir-1273c, hsa-mir-7843,
hsa-mir-212, hsa-mir-4646, hsa-mir-8077, hsa-mir-378a, hsa-mir-1273d, hsa-mir-2110, hsa-mir-4473, hsa-mir-3940, hsa-mir-3125, hsa-mir-218-2, hsa-mir-4769, hsa-mir-558, hsa-mir-548l, hsa-mir-5585, hsa-mir-1226, hsa-mir-4498, hsa-mir-210, hsa-mir-1296, hsa-mir-99a, hsa-mir-5192, hsa-mir-1908, hsa-mir-345, hsa-mir-630, hsa-mir-6803, hsa-mir-501,
hsa-mir-5091, hsa-mir-4295, hsa-mir-346, hsa-mir-374a, hsa-mir-6814, hsa-mir-548w, hsa-mir-6743, hsa-mir-6501, hsa-mir-4499, hsa-mir-1278, hsa-mir-128-1, hsa-mir-6878, hsa-mir-193a, hsa-mir-7150, hsa-mir-4753, hsa-mir-4659a, hsa-mir-6764, hsa-mir-3935, hsa-mir-545, hsa-mir-4761, hsa-mir-3692, hsa-mir-4323, hsa-mir-3916, hsa-mir-6862-1, hsa-mir-3612,
hsa-mir-1306, hsa-mir-625, hsa-mir-4479, hsa-mir-3178, hsa-mir-3615, hsa-mir-6843, hsa-mir-3680-1, hsa-mir-617, hsa-let-7e, hsa-mir-578, hsa-mir-129-1, hsa-mir-4651, hsa-mir-6079, hsa-mir-324, hsa-mir-4744, hsa-mir-8485, hsa-mir-188, hsa-mir-152, hsa-mir-138-1, hsa-mir-6084, hsa-mir-30b, hsa-mir-3191, hsa-mir-1227, hsa-mir-6789, hsa-mir-28,
hsa-mir-4751, hsa-mir-548o-2, hsa-mir-941-5, hsa-mir-5004, hsa-mir-30d, hsa-mir-3978, hsa-mir-6894, hsa-mir-320b-2, hsa-mir-4727, hsa-mir-33b, hsa-mir-874, hsa-mir-3607, hsa-mir-6740, hsa-mir-548bb, hsa-mir-4642, hsa-mir-937, hsa-mir-4687, hsa-mir-148a, hsa-mir-6729, hsa-mir-95, hsa-mir-6819, hsa-mir-2467, hsa-mir-4741, hsa-mir-504, hsa-mir-608,
hsa-mir-6859-3, hsa-mir-4802, hsa-mir-3131, hsa-mir-4729, hsa-mir-548s, hsa-mir-4755, hsa-mir-4517, hsa-mir-6747, hsa-mir-6778, hsa-mir-5699, hsa-mir-1825, hsa-mir-4800, hsa-mir-4654, hsa-mir-5006, hsa-mir-4274, hsa-mir-6514, hsa-mir-708, hsa-mir-4677, hsa-mir-503, hsa-mir-6822, hsa-mir-562, hsa-mir-6794, hsa-mir-4738, hsa-mir-3165, hsa-mir-1266,
hsa-mir-6806, hsa-mir-3135a, hsa-mir-130b, hsa-mir-4641, hsa-mir-339, hsa-mir-3138, hsa-mir-1537, hsa-mir-335, hsa-mir-4482, hsa-mir-4735, hsa-mir-591, hsa-mir-1276, hsa-mir-3684, hsa-mir-6736, hsa-mir-6826, hsa-mir-1178, hsa-mir-766, hsa-mir-21, hsa-mir-4457, hsa-mir-4797, hsa-mir-3907, hsa-mir-4706, hsa-mir-1322, hsa-mir-500a, hsa-mir-6829,
hsa-mir-4424, hsa-mir-101-2, hsa-mir-3192, hsa-mir-3975, hsa-mir-6124, hsa-mir-6866, hsa-mir-653, hsa-mir-3656, hsa-mir-219a-2, hsa-mir-4722, hsa-mir-6840, hsa-mir-607, hsa-mir-5003, hsa-mir-484, hsa-mir-3198-2, hsa-mir-624, hsa-mir-6831, hsa-mir-1303, hsa-mir-4785, hsa-mir-4700, hsa-mir-6734, hsa-mir-4448, hsa-mir-125b-1, hsa-mir-2277, hsa-mir-6799,
hsa-mir-124-1, hsa-mir-6762, hsa-mir-632, hsa-mir-4534, hsa-mir-3117, hsa-mir-548al, hsa-mir-767, hsa-mir-6773, hsa-mir-5000, hsa-mir-4296, hsa-mir-548an, hsa-mir-6790, hsa-mir-3944, hsa-mir-6776, hsa-mir-4649, hsa-mir-3132, hsa-mir-3198-1, hsa-mir-26a-1, hsa-mir-4803, hsa-mir-3181, hsa-mir-1258, hsa-mir-3174, hsa-mir-4512, hsa-mir-551b, hsa-mir-1290,
hsa-mir-1248, hsa-mir-3171, hsa-mir-3175, hsa-mir-4503, hsa-mir-107, hsa-mir-378e, hsa-mir-5787, hsa-mir-3621, hsa-mir-551a, hsa-mir-3675, hsa-mir-450a-2, hsa-mir-33a, hsa-mir-603, hsa-mir-5009, hsa-mir-486-1, hsa-mir-4779, hsa-mir-638, hsa-mir-3914-2, hsa-mir-5088, hsa-mir-1911, hsa-mir-1301, hsa-mir-6777, hsa-mir-548b, hsa-mir-425, hsa-mir-6086,
hsa-mir-3137, hsa-mir-4489, hsa-mir-544b, hsa-mir-4793, hsa-mir-4469, hsa-mir-1203, hsa-mir-5008, hsa-mir-4639, hsa-mir-8064, hsa-mir-6512, hsa-mir-4713, hsa-mir-548aw, hsa-mir-4520-1, hsa-mir-3691, hsa-mir-4672, hsa-mir-626, hsa-mir-5189, hsa-mir-6874, hsa-mir-6844, hsa-mir-4690, hsa-mir-7851, hsa-mir-4665, hsa-mir-6862-2, hsa-mir-103a-1, hsa-mir-6516,
hsa-mir-5706, hsa-mir-7703, hsa-mir-1914, hsa-mir-4449, hsa-mir-4644, hsa-mir-4636, hsa-mir-3909, hsa-mir-593, hsa-mir-6783, hsa-mir-3922, hsa-mir-1273a, hsa-mir-637, hsa-mir-155, hsa-mir-3202-1, hsa-mir-1289-1, hsa-mir-4730, hsa-mir-628, hsa-mir-4436b-2, hsa-mir-4440, hsa-mir-3116-1, hsa-mir-199b, hsa-mir-3179-1, hsa-mir-4301, hsa-mir-5587, hsa-mir-6750,
hsa-mir-99b, hsa-mir-1273h, hsa-mir-34b, hsa-mir-548j, hsa-mir-4771-2, hsa-mir-27a, hsa-mir-548am, hsa-mir-362, hsa-mir-4634, hsa-mir-26a-2, hsa-mir-6728, hsa-mir-3973, hsa-mir-4467, hsa-mir-1292, hsa-mir-6738, hsa-mir-4707, hsa-mir-4281, hsa-mir-581, hsa-mir-4768, hsa-mir-6808, hsa-mir-1182, hsa-mir-575, hsa-mir-1238, hsa-mir-1281, hsa-mir-6727,
hsa-mir-1285-1, hsa-mir-577, hsa-mir-1273g, hsa-mir-4254, hsa-mir-571, hsa-mir-6888, hsa-mir-4647, hsa-mir-941-1, hsa-mir-135a-2, hsa-mir-96, hsa-mir-6756, hsa-mir-1204, hsa-mir-7109, hsa-mir-1256, hsa-mir-6504, hsa-mir-3139, hsa-mir-4666a, hsa-mir-6770-3, hsa-mir-23a, hsa-mir-6763, hsa-mir-20a, hsa-mir-218-1, hsa-mir-4699, hsa-mir-7106, hsa-mir-7978,
hsa-mir-4777, hsa-mir-5692b, hsa-mir-873, hsa-mir-6505, hsa-mir-6847, hsa-mir-7976, hsa-mir-4436b-1, hsa-mir-6882, hsa-mir-1913, hsa-mir-4648, hsa-mir-4535, hsa-mir-448, hsa-mir-30c-2, hsa-mir-6757, hsa-mir-627, hsa-mir-6889, hsa-mir-2355, hsa-mir-4428, hsa-mir-941-4, hsa-mir-1229, hsa-mir-4696, hsa-mir-8072, hsa-mir-660, hsa-mir-92b, hsa-mir-4782,
hsa-mir-3667, hsa-mir-4726, hsa-mir-4640, hsa-mir-1909, hsa-let-7a-1, hsa-mir-1254-1, hsa-mir-3659, hsa-mir-34c, hsa-mir-193b, hsa-mir-609, hsa-mir-4633, hsa-mir-126, hsa-mir-6860, hsa-mir-3158-1, hsa-mir-3920, hsa-mir-6838, hsa-mir-23c, hsa-mir-186, hsa-mir-885, hsa-mir-139, hsa-mir-2278, hsa-mir-7854, hsa-mir-5090, hsa-mir-4701, hsa-mir-6511b-1,
hsa-mir-585, hsa-mir-5001, hsa-mir-3658, hsa-mir-3616, hsa-mir-4667, hsa-mir-5047, hsa-mir-3183, hsa-mir-4453, hsa-mir-1233-1, hsa-mir-3121, hsa-mir-6786, hsa-mir-5579, hsa-mir-6839, hsa-mir-106b, hsa-mir-1304, hsa-mir-3941, hsa-mir-652, hsa-mir-6821, hsa-mir-203a, hsa-mir-6892, hsa-mir-4470, hsa-mir-6767, hsa-mir-320a, hsa-mir-3688-2, hsa-mir-6867,
hsa-mir-6070, hsa-mir-29c, hsa-mir-6848, hsa-mir-4799, hsa-mir-7107, hsa-mir-1243, hsa-mir-3156-2, hsa-mir-4653, hsa-mir-4747, hsa-mir-6893, hsa-let-7i, hsa-mir-4795, hsa-mir-4515, hsa-mir-6132, hsa-mir-3651, hsa-mir-635, hsa-mir-5581, hsa-mir-3136, hsa-mir-1271, hsa-mir-6733, hsa-mir-6835, hsa-mir-1237, hsa-mir-6511a-1, hsa-mir-182, hsa-mir-4775,
hsa-mir-6758, hsa-mir-4786, hsa-mir-1255a, hsa-mir-4664, hsa-mir-3161, hsa-mir-4723, hsa-mir-634, hsa-mir-1298, hsa-mir-491, hsa-mir-4796, hsa-mir-4798, hsa-mir-4525, hsa-mir-502, hsa-let-7d, hsa-mir-4485, hsa-mir-6754, hsa-mir-559, hsa-mir-4452, hsa-mir-1233-2, hsa-mir-921, hsa-mir-6828, hsa-mir-6886, hsa-mir-548d-1, hsa-mir-6883, hsa-mir-6508,
hsa-mir-6732, hsa-mir-1302-11, hsa-mir-196b, hsa-mir-4306, hsa-mir-4257, hsa-mir-553, hsa-mir-6854, hsa-mir-6769a, hsa-mir-1343, hsa-mir-5687, hsa-mir-3173, hsa-mir-6739, hsa-mir-1181, hsa-mir-3177, hsa-mir-1255b-2, hsa-mir-556, hsa-mir-4285, hsa-mir-6511b-2, hsa-mir-580, hsa-mir-744, hsa-mir-4526, hsa-mir-3942, hsa-mir-375, hsa-mir-6880, hsa-mir-1262,
hsa-mir-5695, hsa-mir-8085, hsa-mir-4441, hsa-mir-31, hsa-mir-1252, hsa-mir-548k, hsa-mir-6871, hsa-mir-6859-1, hsa-mir-564, hsa-mir-3122, hsa-mir-550a-2, hsa-mir-101-1, hsa-mir-1289-2, hsa-mir-3164, hsa-mir-623, hsa-mir-6775, hsa-mir-4731, hsa-mir-4308, hsa-mir-4764, hsa-mir-7856, hsa-mir-3150a, hsa-mir-6815, hsa-mir-22, hsa-mir-1236, hsa-mir-4758,
hsa-mir-6842, hsa-mir-922, hsa-mir-6853, hsa-mir-4263, hsa-mir-6827, hsa-mir-3662, hsa-mir-29b-2, hsa-mir-4774, hsa-mir-762, hsa-mir-548h-1, hsa-mir-941-3, hsa-mir-6879, hsa-mir-6802, hsa-mir-8082, hsa-mir-4698, hsa-mir-605, hsa-mir-4439, hsa-mir-548e, hsa-mir-6851, hsa-mir-4446, hsa-mir-4663, hsa-mir-3153, hsa-mir-190a, hsa-mir-629, hsa-mir-1264,
hsa-mir-5010, hsa-mir-6864, hsa-mir-4292, hsa-mir-141, hsa-mir-6832, hsa-mir-6797, hsa-mir-147b, hsa-mir-3179-4, hsa-mir-760, hsa-mir-615, hsa-mir-3155a, hsa-mir-301a, hsa-mir-4784, hsa-mir-16-1, hsa-mir-597, hsa-mir-6820, hsa-mir-566, hsa-mir-548aq, hsa-mir-3610, hsa-mir-6875, hsa-mir-6877, hsa-mir-3654, hsa-mir-4673, hsa-mir-3620, hsa-mir-6731,
hsa-mir-15b, hsa-mir-942, hsa-mir-6795, hsa-mir-761, hsa-mir-3943, hsa-mir-583, hsa-mir-374b
